Francisella tularensis subsp. novicida: curated Gene Ontology annotations
Source: UniProt-GOA
Evidence codes: ISS sequence or structural similarity

CCA tRNA nucleotidyltransferase activity (molecular function, GO:0004810)
- cca (CCA tRNA nucleotidyltransferase): enables, ISS

CCACCA tRNA nucleotidyltransferase activity (molecular function, GO:0160016)
- cca: enables, ISS
